# ZNF594 (zinc finger protein 594)

Organism: Homo sapiens
Source: ChEA3 tissue library, lymphatic
Content: genes co-expressed with the factor in samples of this tissue

Co-expressed genes (300):
CNTRL, ZNF737, PARP15, ZNF107, IKZF3, STX7, MS4A1, RESF1, ZNF780B, ZNF418, DEPDC5, ZNF439, BOD1L1, NCOA3, OGA, ZNF860, TUT4, BTBD6P1, MARCHF1, UGT8, PTPN2P1, ZNF587P1, CD180, ZNF506, HLA-DQA1,
CTC-281F24.3, ZFC3H1, SETX, SMG1, CTB-133G6.1, SP140, LRRC18, ZNF740, IFNLR1, TRIM38, WDFY4, DOP1A, CTD-2245F17.3, LPAR5, ITSN2, PLEKHF2, PRAG1, TLR7, STRBP, SMC6, ZNF226, FCHSD2, SCAF11, YES1P1, ZNF141,
ZSCAN12, ARID1B, RP11-564A8.8, DDX17, TLR6, CDK13, ATP2B1, BANK1, MS4A14, PCF11, GGA2, GRK3, TMEM131, MYCBP2, PDE7A, ZNF708, SNX29P1, GRAPL, BTLA, PRP4K, LRRC37A4P, ESCO1, HNRNPA1P49, SRRM2, PNISR,
ITPR1, COL19A1, RALGPS2, BLOC1S6, TTC21A, ZNF493, DDX6, ZNF814, BTN2A2, LRCH3, TCEANC2, ESR2, HLA-DMB, SP100, ZNF585A, MICAL3, DOCK11, AMPD3, ZNF551, FMNL3, TLR10, ZSCAN30, AC010086.1, SLC2A11, CHD2,
CIITA, BTAF1, ZFP62, PPM1K, SLC13A4, PAX5, CDK12, WDR33, ZNF789, HLA-DOA, RP5-1049G16.4, DOCK8, DBNL, RCSD1, SLC12A3, TMEM182, COA1, ZC3H12D, RPL9P33, TMEM131L, BLK, TRIM22, ARL10, VPS13C, FAM53B,
CD37, OGT, ATP9B, TSBP1, SPG11, ZNF721, VHL, ZNF546, FCRL1, TMEM154, ADAM28, AFF3, ST6GAL1, SEL1L3, ZNF253, TNRC6B, AIM2, ZNF397, ZNF510, LINGO3, POU2AF1, BCL2, MTND5P5, ZNF441, AKAP11,
RP11-564A8.4, AP000769.1, C15orf40, ANKRD13A, PARP14, CD74, DOCK10, RABEP1, MPV17L, AC109486.1, CDK14, JMJD1C, TTC14, SP140L, ASB14, PRCD, FNBP4, TTN, DIDO1, RP11-33O4.2, DMXL1, BPTF, TRANK1, CD22, INPP5D,
XKR9, ZNF12, DMTF1, SF3B1, RIMBP3C, ZNF782, TNFRSF13C, CFAP418, POU2F2, ZNF84, ARID1A, RHBDF2, ACIN1, TAF4B, SLF2, SON, CYB5R5, BCAS4, RP11-460N11.2, SETBP1, FCMR, NKTR, GOLGA2P5, ODCP, DENND4A,
TLE3, ZSCAN29, MED28, GS1-124K5.2, HLA-DQB1, CYSLTR1, FP325331.1, RHD, CBFA2T3, ZNF268, TRAK1, XRCC2, NPIPB4, CYBB, ZNF826P, ZNF606, PTP4A1P3, USP34, RAPGEF1, RUNDC1, PRR12, INO80, CPNE5, METTL21A, ATM,
GVINP1, FGD2, C12orf42, SPDYE3, PRKCB, ZNF827, EPM2AIP1, ARL11, PIK3C2B, RBM33, TNRC18P1, ZNF175, ZNF207, RHBDD1, AKAP13, ZNF776, SPDYE10, AC011816.1, CLEC2D, RP11-386I23.1, ANKRD11, RP11-192H23.4, ZNF318, MARF1, LRRC37A2,
RP11-330H6.5, ORAI2, ACSF3, ZNF791, ORC4, GLYATL1B, SHISAL2A, ICOSLG, LPIN1, HPS4, NEMF, WDR17, SECISBP2, EP300, LNPEP, RP4-682C21.2, RPL32P3, NCKAP1L, QRSL1, TPMTP2, ATF7IP, STK17A, PRKCE, CARF, TBC1D27P,
FBXW7, RP11-815I9.3, SMCHD1, C12orf76, MDN1, ZNF43, RBM12B, ZNF101, ATP2A3, ZNF160, NSD1, SNX29, DPY19L2P2, TEX35, NPAP1P6, ZNF793, RP11-313J2.1, FCRL5, STKLD1, BBIP1, DNAJC10, USP6NL, LARGE2, RP1-315G1.1, HNRNPH1
